GO term: neurotransmitter receptor transport to plasma membrane
Species: Rattus norvegicus
Database: Gene Ontology annotations
Description: The directed movement of neurotransmitter receptor to the plasma membrane in transport vesicles.
Identifier: GO:0098877
Parent terms: is a protein localization to membrane; is a establishment of protein localization to membrane; is a vesicle-mediated transport to the plasma membrane; is a neurotransmitter receptor transport; is a protein localization to cell periphery
Child terms with annotated genes: neurotransmitter receptor transport to postsynaptic membrane (22); neurotransmitter receptor transport, endosome to plasma membrane (12)
Aspect: biological process
Evidence codes: IMP mutant phenotype; ISO sequence orthology

Genes annotated directly (3):
- Camk2a (calcium/calmodulin-dependent protein kinase II alpha): involved in, IMP PMID:34233182
- Slc1a1 (solute carrier family 1 member 1): acts upstream of or within, ISO
- Snx27 (sorting nexin 27): involved in, IMP PMID:34233182

Further genes annotated to more specific terms (23):
Dlg3, Stx3, Myo5b, Clstn1, Stx4, Rab8a, Erbin, Nsg1, Grip1, Exoc4, Vamp2, Lrrc7, Mapk10, Sacm1l, Grip2, Vps35, Snap23, Scrib, Vamp4, Lrrc1, Mylk, Rab11a, Snap47
